Organism: Homo sapiens
Source: Human Phenotype Ontology gene annotations

Genes with this phenotype in their diseases (38):
- BCS1L (BCS1 ubiquinol-cytochrome c reductase complex chaperone): mitochondrial complex III deficiency nuclear type 1 (OMIM:124000)
- COX10 (cytochrome c oxidase assembly factor heme A:farnesyltransferase COX10): mitochondrial complex IV deficiency, nuclear type 1 (OMIM:220110)
- COX15 (cytochrome c oxidase assembly factor COX15): mitochondrial complex IV deficiency, nuclear type 1 (OMIM:220110)
- COX6B1 (cytochrome c oxidase subunit 6B1): mitochondrial complex IV deficiency, nuclear type 1 (OMIM:220110)
- FASTKD2: mitochondrial complex IV deficiency, nuclear type 1 (OMIM:220110)
- FDX2 (ferredoxin 2): mitochondrial myopathy, episodic, with optic atrophy and reversible leukoencephalopathy (OMIM:251900)
- MT-ATP6 (mitochondrially encoded ATP synthase 6): NARP syndrome (OMIM:551500); Leber hereditary optic neuropathy (OMIM:535000)
- MT-CO1 (mitochondrially encoded cytochrome c oxidase I): MELAS syndrome (OMIM:540000)
- MT-CO2 (mitochondrially encoded cytochrome c oxidase II): MELAS syndrome (OMIM:540000)
- MT-CO3 (mitochondrially encoded cytochrome c oxidase III): MELAS syndrome (OMIM:540000); Leber hereditary optic neuropathy (OMIM:535000)
- MT-CYB (mitochondrially encoded cytochrome b): MELAS syndrome (OMIM:540000); Leber hereditary optic neuropathy (OMIM:535000)
- MT-ND1 (mitochondrially encoded NADH dehydrogenase 1): MELAS syndrome (OMIM:540000); Leber hereditary optic neuropathy (OMIM:535000)
- MT-ND2 (mitochondrially encoded NADH dehydrogenase 2): Leber hereditary optic neuropathy (OMIM:535000)
- MT-ND4 (mitochondrially encoded NADH dehydrogenase 4): Leber hereditary optic neuropathy (OMIM:535000)
- MT-ND4L (mitochondrially encoded NADH 4L dehydrogenase): Leber hereditary optic neuropathy (OMIM:535000)
- MT-ND5 (mitochondrially encoded NADH dehydrogenase 5): MELAS syndrome (OMIM:540000); Leber hereditary optic neuropathy (OMIM:535000)
- MT-ND6 (mitochondrially encoded NADH dehydrogenase 6): MELAS syndrome (OMIM:540000); Leber hereditary optic neuropathy (OMIM:535000)
- MT-TC (mitochondrially encoded tRNA cysteine): MELAS syndrome (OMIM:540000)
- MT-TF (mitochondrially encoded tRNA phenylalanine): MELAS syndrome (OMIM:540000); MERRF syndrome (OMIM:545000)
- MT-TH (mitochondrially encoded tRNA histidine): MELAS syndrome (OMIM:540000); MERRF syndrome (OMIM:545000)
- MT-TI (mitochondrially encoded tRNA isoleucine): MERRF syndrome (OMIM:545000)
- MT-TK (mitochondrially encoded tRNA lysine): MELAS syndrome (OMIM:540000); MERRF syndrome (OMIM:545000)
- MT-TL1 (mitochondrially encoded tRNA leucine 1 (UUA/G)): MELAS syndrome (OMIM:540000); MERRF syndrome (OMIM:545000)
- MT-TL2 (mitochondrially encoded tRNA leucine 2 (CUN)): MELAS syndrome (OMIM:540000)
- MT-TN (mitochondrially encoded tRNA asparagine): mitochondrial complex IV deficiency, nuclear type 1 (OMIM:220110)
- MT-TP (mitochondrially encoded tRNA proline): MERRF syndrome (OMIM:545000)
- MT-TQ (mitochondrially encoded tRNA glutamine): MELAS syndrome (OMIM:540000)
- MT-TS1 (mitochondrially encoded tRNA serine 1 (UCN)): MELAS syndrome (OMIM:540000); mitochondrial complex IV deficiency, nuclear type 1 (OMIM:220110); MERRF syndrome (OMIM:545000)
- MT-TS2 (mitochondrially encoded tRNA serine 2 (AGU/C)): MELAS syndrome (OMIM:540000); MERRF syndrome (OMIM:545000)
- MT-TT (mitochondrially encoded tRNA threonine): Mitochondrial Myopathy, Lethal Infantile (OMIM:551000)
- MT-TV (mitochondrially encoded tRNA valine): MELAS syndrome (OMIM:540000)
- MT-TW (mitochondrially encoded tRNA tryptophan): MELAS syndrome (OMIM:540000)
- NDUFS4 (NADH:ubiquinone oxidoreductase subunit S4): mitochondrial complex I deficiency, nuclear type 1 (OMIM:252010)
- SCO1 (synthesis of cytochrome C oxidase 1): mitochondrial complex IV deficiency, nuclear type 1 (OMIM:220110)
- SCO2 (synthesis of cytochrome C oxidase 2): mitochondrial complex IV deficiency, nuclear type 1 (OMIM:220110)
- SURF1 (SURF1 cytochrome c oxidase assembly factor): mitochondrial complex IV deficiency, nuclear type 1 (OMIM:220110)
- TACO1 (translational activator of cytochrome c oxidase I): mitochondrial complex IV deficiency, nuclear type 1 (OMIM:220110)
- TRMU: aminoglycoside-induced deafness (OMIM:580000)

Phenotype: Mitochondrial inheritance
A mode of inheritance that is observed for traits related to a gene encoded on the mitochondrial genome. Because the mitochondrial genome is essentially always maternally inherited, a mitochondrial condition can only be transmitted by females, although the condition can affect both sexes. The proportion of mutant mitochondria can vary (heteroplasmy).
Identifier: HP:0001427
Synonyms: Mitochondrial; mitochondrial
Parent terms: is a Mendelian inheritance
